histamine signaling pathway, immunological
Homo sapiens, Rat Genome Database Pathway Ontology annotations

Histamine signaling is important for the central and to some extent the peripheral nervous systems and is also involved in the immune responses. Histamine signaling engages four G-protein coupled receptors (GPCR). In the immune system/inflammatory it involves receptors H2 and H4. H2 couples to Galphas.

Identifier: PW:0002119
Parent terms: is a signaling pathway pertinent to immunity; is a histamine signaling pathway
Evidence codes: EXP inferred from experiment

Genes annotated directly: EXP from SMPDB (9):
- ADCY2 (adenylate cyclase 2)
- CREB1 (cAMP responsive element binding protein 1)
- ESR1 (estrogen receptor 1)
- GNAS (GNAS complex locus)
- GNB1 (G protein subunit beta 1)
- GNG12 (G protein subunit gamma 12)
- HRH2 (histamine receptor H2)
- PPP1CA (protein phosphatase 1 catalytic subunit alpha)
- PRKACB (protein kinase cAMP-activated catalytic subunit beta)
